Organism: Homo sapiens
Source: miEAA, NPInter precursor

microRNAs (3):
- hsa-mir-137
- hsa-mir-451a
- hsa-mir-122

microRNA set: UNKL
